Organism: Mus musculus
Source: MSigDB 2026.2.Mm, BioCarta pathways

Members (14):
Adcy1, Arrb1, Dnm1, Gnas, Grk2, Kcna2, Kcna3, Kcna4, Map2k1, Map2k2, Mapk1, Mapk3, Plcb1, Raf1

Set: BIOCARTA_BARR_MAPK_PATHWAY
Role of b-arrestins in the activation and targeting of MAP kinases. The binding of -arrestins to agonist-occupied GPCRs triggers the assembly of a MAP kinase activation complex using -arrestin as a scaffold, with subsequent activation of a -arrestin-bound pool of ERK1/2. The receptor-arrestinERK complexes are localized to endosomal vesicles, and their formation does not result in nuclear translocation of activated ERK1/2 or stimulation of cell proliferation. The function of -arrestin-bound ERK1/2 is presently unknown. Activation of ERK1/2 by -arrestin scaffolds may favor the phosphorylation of plasma membrane, cytosolic, or cytoskeletal ERK1/2 substrates, or it may lead to transcriptional activation through the ERK-dependent activation of other kinases. The model depicts -arrestin scaffolding of the ERK1/2 MAP kinase cascade, based upon data obtained with the protease-activated PAR2 and angiotensin AT1a receptors. A similar mechanism has been proposed for regulation of the JNK3 MAP kinase cascade by AT1a receptors.
